Organism: Danio rerio
Source: Gene Ontology annotations
Aspect: cellular component
Evidence codes: IBA biological aspect of ancestor; IEA electronic annotation

Genes annotated directly (1):
- syvn1 (synovial apoptosis inhibitor 1, synoviolin): is active in, IBA | located in, IEA

Genes annotated directly: located in, IEA (4):
- si:ch211-282j22.3 (si:ch211-282j22.3)
- edem1 (ER degradation enhancing alpha-mannosidase like protein 1)
- edem2 (ER degradation enhancing alpha-mannosidase like protein 2)
- edem3 (ER degradation enhancing alpha-mannosidase like protein 3)

GO term: endoplasmic reticulum quality control compartment
A subcompartment of the endoplasmic reticulum in which proteins with improper or incorrect folding accumulate. Enzymes in this compartment direct proteins with major folding problems to translocation to the cytosol and degradation, and proteins with minor folding problems to the ER, to interact with chaperon proteins.
Identifier: GO:0044322
Synonyms: ER quality control compartment; ERQC
Parent terms: is a cellular anatomical structure; part of endoplasmic reticulum
